# 1-phosphatidylinositol-4,5-bisphosphate 3-kinase activity

Organism: Rattus norvegicus
Source: Gene Ontology annotations
Aspect: molecular function
Evidence codes: IBA biological aspect of ancestor; IDA direct assay; IEA electronic annotation; ISO sequence orthology; ISS sequence or structural similarity

Catalysis of the reaction: a 1-phosphatidyl-1D-myo-inositol 4,5-bisphosphate + ATP = a 1-phosphatidyl-1D-myo-inositol 3,4,5-trisphosphate + ADP + H+.

Genes annotated directly (7):
- Ipmk (inositol polyphosphate multikinase): enables, IDA PMID:15528195; IDA PMID:16123124; IEA
- Pik3c2a (phosphatidylinositol-4-phosphate 3-kinase, catalytic subunit type 2 alpha): enables, IEA; ISO
- Pik3ca (phosphatidylinositol-4,5-bisphosphate 3-kinase, catalytic subunit alpha): enables, IEA; IBA; ISO
- Pik3cb (phosphatidylinositol-4,5-bisphosphate 3-kinase, catalytic subunit beta): enables, IEA; ISS; ISO
- Pik3cd (phosphatidylinositol-4,5-bisphosphate 3-kinase, catalytic subunit delta): enables, IEA
- Pik3cg (phosphatidylinositol-4,5-bisphosphate 3-kinase, catalytic subunit gamma): enables, IEA; ISO
- Pik3r6 (phosphoinositide-3-kinase, regulatory subunit 6): contributes to, IEA; ISO

Identifier: GO:0046934
Synonyms: phosphatidylinositol-4,5-bisphosphate 3-kinase activity
Parent terms: is a phosphatidylinositol kinase activity
